# sulfite export across plasma membrane

Organism: Xenopus tropicalis
Source: Gene Ontology annotations
Aspect: biological process
Evidence codes: IBA biological aspect of ancestor

The directed movement of sulfite from inside of a cell, across the plasma membrane and into the extracellular region.

Genes annotated directly (1):
- abcg2 (ATP binding cassette subfamily G member 2 (Junior blood group)): involved in, IBA

Identifier: GO:0160244
Synonyms: sulfite efflux
Parent terms: is a sulfite transmembrane transport; is a export across plasma membrane; part of detoxification of sulfite
